GO term: positive regulation of MAPK cascade
Species: Nakaseomyces glabratus CBS 138
Database: Gene Ontology annotations
Description: Any process that activates or increases the frequency, rate or extent of signal transduction mediated by the MAPK cascade.
Identifier: GO:0043410
Synonyms: positive regulation of MAP kinase cascade; positive regulation of MAP kinase kinase kinase cascade; positive regulation of MAPKKK cascade; positive regulation of mitogen activated protein kinase kinase kinase cascade; positive regulation of mitogen-activated protein kinase cascade; positive regulation of mitogen-activated protein kinase kinase kinase cascade
Parent terms: is a regulation of MAPK cascade; is a positive regulation of intracellular signal transduction
Regulates: positively regulates MAPK cascade
Child terms with annotated genes: positive regulation of pheromone response MAPK cascade (3); positive regulation of p38MAPK cascade (1)
Aspect: biological process
Evidence codes: IEA electronic annotation

Genes annotated directly (1):
- CAGL0L02211g: acts upstream of or within, IEA

Further genes annotated to more specific terms (4):
RAS1 TDH3 CAGL0M10153g STE2
